Organism: Mus musculus (genes given as human orthologs)
Source: Harmonizome dataset MPO Gene-Phenotype Associations
Set type: phenotype
Association: gene-phenotype associations from phenotyping studies of knockout mice
Measurement: association by various assays depending on phenotype

Genes (10):
ATP6V1B1 FOXI1 NOS1 NOS2 RHCG SLC12A7 SLC16A10 SLC26A7 SLC4A1 UPK3A

Gene set: increased urine ph
increased urine alkalinity (Mammalian Phenotype Ontology, MP_0009349)
Link: http://www.informatics.jax.org/searches/Phat.cgi?id=MP:0009349
